microRNA set: TXNRD3NB
Species: Homo sapiens
Database: miEAA, miRTarBase mature

microRNAs (34):
- hsa-miR-4447
- hsa-miR-4745-5p
- hsa-miR-491-5p
- hsa-miR-3151-5p
- hsa-miR-329-3p
- hsa-miR-6829-3p
- hsa-miR-6836-3p
- hsa-miR-4283
- hsa-miR-6826-3p
- hsa-miR-4472
- hsa-miR-133a-3p
- hsa-miR-7974
- hsa-miR-133b
- hsa-miR-5002-5p
- hsa-miR-1260a
- hsa-miR-134-3p
- hsa-miR-6865-3p
- hsa-miR-6848-3p
- hsa-miR-532-3p
- hsa-miR-6742-5p
- hsa-miR-362-3p
- hsa-miR-1304-3p
- hsa-miR-6778-3p
- hsa-miR-6843-3p
- hsa-miR-6890-3p
- hsa-miR-4489
- hsa-miR-6795-3p
- hsa-miR-6887-3p
- hsa-miR-185-3p
- hsa-miR-1224-3p
- hsa-miR-6796-5p
- hsa-miR-1260b
- hsa-miR-8485
- hsa-miR-6791-3p
